GO term: intestinal lipid catabolic process
Species: Caenorhabditis elegans
Database: Gene Ontology annotations
Description: The chemical reactions and pathways resulting in the breakdown into fatty acids and monoglycerides of lipids in the small intestine. Lipids are broken down by lipases released by the pancreas.
Identifier: GO:0044258
Synonyms: intestinal lipid breakdown; intestinal lipid catabolism; intestinal lipid degradation
Parent terms: is a lipid catabolic process
Aspect: biological process
Evidence codes: IMP mutant phenotype

Genes annotated directly (1):
- ipla-2 (Intracellular phospholipase A2): involved in, IMP PMID:24854345
